Organism: Caenorhabditis elegans
Source: Gene Ontology annotations
Aspect: biological process
Evidence codes: IBA biological aspect of ancestor; IEA electronic annotation

Genes annotated directly (1):
- K05C4.5 (WD_REPEATS_REGION domain-containing protein): involved in, IEA; IBA

Genes annotated directly: involved in, IBA (19):
Y41C4A.9, F55F8.3, lpd-2, rps-13, C34E10.10, wdr-46, tag-151, tsr-2, nol-10, F30A10.9, rha-2, T01B7.5, T10B5.3, rps-16, T22H9.1, dcaf-13, Y61A9LA.10, aatf-1, toe-1

Further genes annotated to more specific terms (14):
rps-21 ZK792.5 Y54E5B.2 utp-20 ZK1127.5 F54C9.9 B0280.9 let-716 Y53C12B.1 popl-1 F57B10.8 T02H6.1 rrsr-1 T20B12.3

GO term: maturation of SSU-rRNA from tricistronic rRNA transcript (SSU-rRNA, 5.8S rRNA, LSU-rRNA)
Any process involved in the maturation of a precursor Small SubUnit (SSU) ribosomal RNA (rRNA) molecule into a mature SSU-rRNA molecule from the pre-rRNA molecule originally produced as a tricistronic rRNA transcript that contains the Small Subunit (SSU) rRNA, 5.8S rRNA, and the Large Subunit (LSU) in that order from 5' to 3' along the primary transcript.
Identifier: GO:0000462
Parent terms: is a maturation of SSU-rRNA
Child terms with annotated genes: endonucleolytic cleavage in ITS1 to separate SSU-rRNA from 5.8S rRNA and LSU-rRNA from tricistronic rRNA transcript (SSU-rRNA, 5.8S rRNA, LSU-rRNA) (10); endonucleolytic cleavage to generate mature 3'-end of SSU-rRNA from (SSU-rRNA, 5.8S rRNA, LSU-rRNA) (1); endonucleolytic cleavage to generate mature 5'-end of SSU-rRNA from (SSU-rRNA, 5.8S rRNA, LSU-rRNA) (5); endonucleolytic cleavage in 5'-ETS of tricistronic rRNA transcript (SSU-rRNA, 5.8S rRNA, LSU-rRNA) (8)
